Disease: medium chain acyl-CoA dehydrogenase deficiency
Species: Homo sapiens
Database: GenCC gene-disease validity submissions
Identifier: MONDO:0008721

Genes (1):
- ACADM (acyl-CoA dehydrogenase medium chain): definitive (autosomal recessive, ClinGen) PMID:1972503 PMID:3968063; strong (autosomal recessive, Labcorp Genetics (formerly Invitae)) PMID:8198141 PMID:15832312; supportive (autosomal recessive, Orphanet) PMID:20301597; definitive (autosomal recessive, G2P) PMID:1684086 PMID:1972503; 2 more
